# Midline skin dimples over anterior/posterior fontanelles

Organism: Homo sapiens
Source: Human Phenotype Ontology gene annotations

Genes with this phenotype in their diseases (1):
- UBR1 (ubiquitin protein ligase E3 component n-recognin 1): Johanson-Blizzard syndrome (OMIM:243800)

Identifier: HP:0005498
Parent terms: is a Abnormal anterior fontanelle morphology
